Human alphaherpesvirus 1 strain MGH-10: curated Gene Ontology annotations
Source: UniProt-GOA
Evidence codes: ISS sequence or structural similarity

host cell cytoplasm (cellular component, GO:0030430)
- RL1 (Neurovirulence factor ICP34.5): located in, ISS

host cell nucleus (cellular component, GO:0042025)
- RL1: located in, ISS
